# BIIB091

Organism: Homo sapiens
Source: Probes & Drugs

Targets (11):
- AURKA (aurora kinase A): biochemical pActivity 6.18
- BMX (BMX non-receptor tyrosine kinase): inhibitor; biochemical pActivity 7.06
- BTK (Bruton tyrosine kinase): inhibitor; biochemical pActivity 9.73; cellular pActivity 7.66
- CD63 (CD63 molecule): biochemical pActivity 7.09
- CD69 (CD69 molecule): biochemical pActivity 7.16; cellular pActivity 7.15
- CDKL2 (cyclin dependent kinase like 2): biochemical pActivity 6.62
- MAP2K2 (mitogen-activated protein kinase kinase 2): biochemical pActivity 6.7
- PIP5K1C (phosphatidylinositol-4-phosphate 5-kinase type 1 gamma): biochemical pActivity 6.38
- SRC (SRC proto-oncogene, non-receptor tyrosine kinase): biochemical pActivity 6.5
- TEC (tec protein tyrosine kinase): biochemical pActivity 6.62
- TIE1 (tyrosine kinase with immunoglobulin like and EGF like domains 1): inhibitor; biochemical pActivity 7.4
